Organism: Homo sapiens
Source: miEAA, miRTarBase mature

microRNAs (61):
hsa-miR-106a-5p, hsa-miR-106b-5p, hsa-miR-1284, hsa-miR-1286, hsa-miR-130b-3p, hsa-miR-1321, hsa-miR-17-5p, hsa-miR-185-5p, hsa-miR-19a-5p, hsa-miR-19b-1-5p, hsa-miR-19b-2-5p, hsa-miR-203a-5p, hsa-miR-204-3p, hsa-miR-20a-5p, hsa-miR-20b-5p, hsa-miR-2467-5p, hsa-miR-29b-2-5p, hsa-miR-30c-1-3p, hsa-miR-30c-2-3p, hsa-miR-3192-5p, hsa-miR-3609, hsa-miR-3925-3p, hsa-miR-4306, hsa-miR-4314, hsa-miR-4482-3p,
hsa-miR-4510, hsa-miR-4644, hsa-miR-4646-5p, hsa-miR-4722-5p, hsa-miR-4739, hsa-miR-4756-5p, hsa-miR-4796-3p, hsa-miR-508-5p, hsa-miR-519a-3p, hsa-miR-519b-3p, hsa-miR-519c-3p, hsa-miR-519d-3p, hsa-miR-526b-3p, hsa-miR-548ah-5p, hsa-miR-5691, hsa-miR-590-3p, hsa-miR-6127, hsa-miR-6129, hsa-miR-6130, hsa-miR-6133, hsa-miR-619-5p, hsa-miR-622, hsa-miR-6506-5p, hsa-miR-6731-5p, hsa-miR-6758-5p,
hsa-miR-6788-5p, hsa-miR-6805-3p, hsa-miR-6856-5p, hsa-miR-6873-5p, hsa-miR-6878-5p, hsa-miR-6885-3p, hsa-miR-7159-3p, hsa-miR-8085, hsa-miR-873-5p, hsa-miR-92a-1-5p, hsa-miR-93-5p

microRNA set: FAM210A
